GO term: proton binding
Species: Candidozyma auris
Database: Gene Ontology annotations
Description: Binding to proton.
Identifier: GO:1901691
Synonyms: hydrogen ion binding
Parent terms: is a cation binding
Aspect: molecular function
Evidence codes: IEA electronic annotation

Genes annotated directly (1):
- B9J08_002855: enables, IEA
